Organism: Caenorhabditis elegans
Source: WormEnrichr library GO Biological Process AutoRIF Predicted zscore
Set type: genes predicted for the term from their co-expression with genes already linked to it

Genes (200):
acy-1, acy-3, afd-1, agr-1, ajm-1, alg-1, apl-1, asd-2, ast-1, atf-2, atgp-1, B0198.3, B0353.1, B0393.5, bam-2, bicd-1, blmp-1, C02B10.3, C08G9.2, C11E4.6, C35E7.4, C44H9.7, cdh-3, cdh-9, ceh-20,
ceh-22, ceh-34, ceh-48, ceh-6, che-2, chts-1, clc-6, clc-8, col-76, crb-1, cutl-28, daf-19, ddr-1, ddr-2, dep-1, dex-1, dgn-1, din-1, dip-2, dlg-1, dma-1, dsh-1, dyf-7, dys-1, ebax-1,
efn-2, egl-19, egl-30, egl-44, egl-46, eri-12, exc-7, F10G8.8, F11D5.1, F13E9.11, F14B4.1, F14B8.5, F25F8.1, F33G12.6, F38B6.6, F42C5.9, F43B10.1, F46H5.4, F47G4.4, F52G3.1, F53B3.5, F54E4.3, F57A8.1, fln-2, fmi-1,
frm-2, frm-5.1, ftt-2, gldi-7, gldi-9, gogo-1, grdn-1, hbl-1, hlb-1, hum-4, hum-6, ifa-3, igcm-1, inx-12, inx-13, inx-5, jac-1, jmjd-3.1, K09F5.6, K10D3.4, ldb-1, let-4, let-526, lgl-1, lin-17,
lin-59, lntl-1, lrch-1, ltd-1, madd-2, magi-1, magu-2, magu-4, mig-10, mig-15, miz-1, mks-3, mps-2, nab-1, ncam-1, ncx-3, nep-16, nhr-91, nlr-1, noah-1, noah-2, nsy-4, osg-1, peb-1, plx-2,
prmn-1, pros-1, ptp-1, ptp-3, ptr-25, ptrn-1, R03H10.2, rga-2, rgl-1, rhgf-2, rig-1, rig-3, rpm-1, rrc-1, rsf-1, sax-3, sdn-1, sdpn-1, set-19, sfrp-1, shn-1, slo-1, smp-1, snf-1, spc-1,
subs-4, sup-12, sup-37, swip-10, syd-1, syd-2, syd-9, syg-1, syg-2, sym-1, sym-2, T13C2.3, T19B10.5, T19C4.1, T28D6.4, tag-278, tbx-2, tmc-2, toca-1, tsp-14, tsp-17, ttbk-7, ttx-1, ttyh-1, twf-2,
ugt-50, uig-1, unc-112, unc-115, unc-3, unc-44, unc-53, unc-6, unc-70, unc-73, unc-82, unc-83, vab-3, W01C8.5, W03G11.4, W06H8.6, wdr-62, wrk-1, wrt-10, Y110A2AL.4, Y64G10A.7, Y67D8C.9, zag-1, zfp-1, ZK287.1

Gene set: post-embryonic animal organ development (GO:0048569)
